# ectopic cartilage

Organism: Mus musculus
Source: Mouse Genome Informatics, Mammalian Phenotype annotations of single-gene genotypes

positional abnormality of cartilage

Genes whose perturbation gives this phenotype (6):
- aol: aol/aol PMID:9606425
- Dlx2 (distal-less homeobox 2): Dlx2<tm1Jlr>/Dlx2<tm1Jlr> PMID:7590232; Dlx2<tm1Jlr>/Dlx2<tm1Jlr> PMID:9187081
- Dlx5 (distal-less homeobox 5): Dlx5<tm1Levi>/Dlx5<tm1Levi> PMID:10433909
- Hbegf (heparin-binding EGF-like growth factor): Hbegf<tm1Dcl>/Hbegf<tm1Dcl> PMID:12773386
- Slc20a2 (solute carrier family 20, member 2): Slc20a2<tm1a(EUCOMM)Wtsi>/Slc20a2<tm1a(EUCOMM)Wtsi>
- Wnt9a (WNT family member 9A): Wnt9a<tm1.1Chha>/Wnt9a<tm1.1Chha> PMID:16818445; Wnt9a<tm2Chha>/Wnt9a<tm2Chha> PMID:16818445

Identifier: MP:0003869
Parent terms: is a abnormal cartilage morphology
